# KMT2A (lysine methyltransferase 2A)

Organism: Homo sapiens
Source: ChEA3 tissue library, liver
Content: genes co-expressed with the factor in samples of this tissue

Co-expressed genes (300):
SMG1, KMT2C, ARID1B, PEAK1, REV3L, RPAP2, NOPCHAP1, AGO3, KIAA1328, MDM4, MIPOL1, SETD2, STARD9, MACF1, KMT2E, BLOC1S6, KPNA5, GPATCH2L, ATP9B, NIPBL, CHD2, MSI2, MYCBP2, NKTR, JMJD1C,
ZNF445, KANSL1, FAM241A, VPS13B, TMEM45A, ZFC3H1, ANKRD36, FRK, CFLAR, SMG1P1, REL, INTU, SFT2D2, SPEN, ASH1L, ANKRD17, USP34, ADAMTSL3, MED13L, SMG1P3, NF1, TBC1D8B, HLA-DQA1, ASTN2, ARIH1,
YLPM1, ZNF621, BPTF, GOLGB1, BIRC6, MORC4, AP000769.1, UBR4, ARID2, CCDC144BP, FAM228B, HIVEP1, LRCH3, EP300, UBR5, ZNF292, LATS1, SON, RFX7, CREBBP, CCDC171, TCF4, UTRN, RBM28, RSRC2,
HIVEP2, FSIP2, ZNF8, HERC1, RP11-188C12.2, ATXN7, TRA2B, RICTOR, SIN3A, RP11-631M6.3, FAM13B, KAT6B, ZEB2, BEND4, DMTF1, SFPQ, INO80D, ZSCAN30, ATRX, KAT6A, EMSY, PRDM2, ANKRD36C, MGA, SHPRH,
TMEM182, RAPGEF6, CNOT1, POU2F1, ZNF519, SMAD2, NFAT5, SLC24A1, ATXN3, CEP68, HNRNPH1, BRAF, VPS13C, CHORDC1, NRIP1, SETD5, RPL3P6, USP49, CNTRL, ZNF264, ANKRD36B, NFKB1, SHISA9, PHC3, RP11-619A10.1,
MED13, WDPCP, CBX5, ATXN2, ODF2L, LRRTM2, ZNF609, NPIPB9, CNKSR3, NUP98, NR2C2, RP11-39E3.4, HSPH1, TOP2B, ZNF407, NPAP1P6, ANKLE2, NEDD4, BLTP1, ETV6, BDP1, CLASP2, QSER1, ZNF708, TNRC6B,
MBD5, DNAJA4, NBPF9, CHD1, ZNF207, RP11-39E3.5, SKINT1L, GOT2P1, ZNF562, ZNF43, ATF7IP, LPP, STAB2, ZNF736, OGT, CEP97, ZNF431, RPS6KA5, SMG1P5, TRRAP, USP37, RABGAP1, ACOT11, AFF1, NSD3,
BCL11A, BTBD18, LRBA, RNF169, AOX2P, NCBP3, SMCHD1, NIBAN3, DDHD1, TNKS, SMG1P4, NSD1, AGO2, RGPD8, CIITA, WDFY3, PCM1, ZNF460, LCOR, CDK6, CHD9, CYB5R5, MECP2, ATP5PDP4, RBM5,
CLASP1, GSTO2, HTN1, TAF1, RBPMS2P1, ZNF236, SETX, UBN2, ATAD2B, SLC12A6, ORC4, BAZ2B, MARF1, ZNF660, RP4-633H17.2, ERC1, NPM1P24, RPL7P7, RP11-551G24.2, MLLT10, PSMD10P1, RAPGEF5, ZNF493, OTUD4, ZNF37BP,
PHF3, BRWD1, AC092881.1, ITPR1, RP11-274J7.3, ARID4B, RP11-44D5.1, DNAJB6, RAD51D, SPATA31G1, AL023806.1, ALMS1, TUT4, HECTD4, ASXL2, PRRC2C, RP11-254B13.4, BOD1L1, DICER1, CEP295NL, ATP8B4, CCDC88A, GIGYF2, KDM5A, RP11-274B21.1,
RC3H1, RAG1, PCF11, RANBP2, GK5, ARID1A, POLE, MARK2P6, HELB, ZNF471, POU5F2, RP1-168P16.3, SCAF11, AAK1, SREK1, ZMYM4, CBL, CYSLTR1, OPHN1, TIGD1, SMARCC1, ZBED6, KCNQ5, CCDC122, DENND4A,
ZNF506, GRAMD4P3, ZNF439, DGKE, ATP2C1, FRYL, LRRC37A2, BRD10, AC010240.2, HIPK1, DMXL2, USP8, AKAP13, ZC3HAV1, MRTFB, PCNX4, ZNF154, ARHGEF7, CEP135, LRRC37A4P, KDM3B, NPAP1, CTD-2554C21.2, BRWD3, HSP90AA1
